Organism: Gallus gallus
Source: Gene Ontology annotations
Aspect: biological process
Evidence codes: IEA electronic annotation

Genes annotated directly (1):
- ISL1 (ISL LIM homeobox 1): involved in, IEA

GO term: cardiac cell fate determination
The process involved in cardiac cell fate commitment. Once determination has taken place, a cell becomes committed to differentiate down a particular pathway regardless of its environment.
Identifier: GO:0060913
Parent terms: is a cell fate determination; part of cardiac cell fate commitment
